Organism: Rattus norvegicus
Source: Rat Genome Database Pathway Ontology annotations
Evidence codes: ISO sequence orthology

Genes annotated directly: ISO from PID (54):
- Stat3 (signal transducer and activator of transcription 3)
- Il2ra (interleukin 2 receptor subunit alpha)
- Stam2 (signal transducing adaptor molecule 2)
- Cish (cytokine inducible SH2-containing protein)
- Map2k1 (mitogen activated protein kinase kinase 1)
- Hras (HRas proto-oncogene, GTPase)
- Raf1 (Raf-1 proto-oncogene, serine/threonine kinase)
- Ikzf3 (IKAROS family zinc finger 3)
- Stat5b (signal transducer and activator of transcription 5B)
- Mapk1 (mitogen activated protein kinase 1)
- Ifng (interferon gamma)
- Mapk14 (mitogen activated protein kinase 14)
- Mapk9 (mitogen-activated protein kinase 9)
- Rhoa (ras homolog family member A)
- Stat5a (signal transducer and activator of transcription 5A)
- Nras (NRAS proto-oncogene, GTPase)
- Mapkapk2 (MAPK activated protein kinase 2)
- Cdk2 (cyclin dependent kinase 2)
- Irs1 (insulin receptor substrate 1)
- Stat1 (signal transducer and activator of transcription 1)
- Prkce (protein kinase C, epsilon)
- Socs3 (suppressor of cytokine signaling 3)
- Fos (Fos proto-oncogene, AP-1 transcription factor subunit)
- Prkcb (protein kinase C, beta)
- Il2rb (interleukin 2 receptor subunit beta)
- Ppp2r5d (protein phosphatase 2, regulatory subunit B', delta)
- Jak1 (Janus kinase 1)
- Il2 (interleukin 2)
- Jun (Jun proto-oncogene, AP-1 transcription factor subunit)
- Sos1 (SOS Ras/Rac guanine nucleotide exchange factor 1)
- Pik3ca (phosphatidylinositol-4,5-bisphosphate 3-kinase, catalytic subunit alpha)
- Socs2 (suppressor of cytokine signaling 2)
- Pik3r1 (phosphoinositide-3-kinase regulatory subunit 1)
- Stam (signal transducing adaptor molecule)
- Grb2 (growth factor receptor bound protein 2)
- Mapk8 (mitogen-activated protein kinase 8)
- Jak3 (Janus kinase 3)
- Socs1 (suppressor of cytokine signaling 1)
- Lck (LCK proto-oncogene, Src family tyrosine kinase)
- Shc1 (SHC adaptor protein 1)
- Ptk2b (protein tyrosine kinase 2 beta)
- Dok2 (docking protein 2)
- Rasa1 (RAS p21 protein activator 1)
- Bcl2 (BCL2, apoptosis regulator)
- Fyn (FYN proto-oncogene, Src family tyrosine kinase)
- Ptpn11 (protein tyrosine phosphatase, non-receptor type 11)
- Myc (MYC proto-oncogene, bHLH transcription factor)
- Gab2 (GRB2-associated binding protein 2)
- Il2rg (interleukin 2 receptor subunit gamma)
- Syk (spleen associated tyrosine kinase)
- Irs2 (insulin receptor substrate 2)
- Mapk11 (mitogen-activated protein kinase 11)
- Map2k2 (mitogen activated protein kinase kinase 2)
- Mapk3 (mitogen activated protein kinase 3)

Pathway: interleukin-2 signaling pathway
Interleukin-2 is the prototypical member of the interleukin-2 family of cytokines. The signaling pathway initiated by Il-2 and the other family members activates the Jak-Stat intracellular cascade to regulate T cell, innate and adaptive immune responses.
Identifier: PW:0000907
Parent terms: is a interleukin-2 family mediated signaling pathway
